Set: ducts
Species: Homo sapiens
Database: Harmonizome dataset GeneRIF Biological Term Annotations
Set type: biological term
Association: gene-biological term associations from literature-supported statements describing functions of genes
Measurement: association by literature curation

Genes (70):
ALOX15 MTOR TFF2 TWIST1 HSD11B2 CREB1 PPARG OFD1 ENTPD1 DMP1 SLC2A1 PAX2 RAB11B PODXL CCR6 ATP6V1A NCAM1 GSTP1 TRPC3 KRT19 SLC5A5 CKAP4 SCGB3A1 MMP7 TRPC1
TFF3 MIR200C TNC DSPP NANOG MEPE CX3CR1 CDH2 NOTCH1 CXCL12 TP63 TRPC6 AMH ABCB1 MTNR1A CFTR AURKA MMP9 MX1 RASSF1 DMBT1 ASMT INPP4B INHBA KLK14
SPP1 AANAT PRKACA NOTCH3 LGR4 CXCR3 NKX2-1 CX3CL1 SLC9A1 CCL20 ANKRD30A INHA ADORA2A SLC2A12 POU5F1 NUP210 SLC2A2 CDH1 PKM WNT4
